fumonisin b1
Homo sapiens, DSigDB

Evidence: PubChem bioassay activity

Targets (2):
- POLH (DNA polymerase eta): Potency 75.6863 uM
- POLK (DNA polymerase kappa): Potency 79.4328 uM
